Gene set: Increased Stomach pH MP:0008006
Species: Mus musculus
Database: Enrichr library MGI Mammalian Phenotype Level 4 2024
Set type: genes associated with a phenotype
Resource: http://www.informatics.jax.org/

Genes (15):
Kcne2 Trim50 Il6st Kcnq1 Slc26a9 Rogdi Snx10 Atp4a Cckbr Clic5 Nkx6-3 Gast Atp4b Mcoln1 Hrh2
